carbohydrate phosphorylation
Homo sapiens, Harmonizome dataset GO Biological Process Annotations 2023

The process of introducing a phosphate group into a carbohydrate, any organic compound based on the general formula Cx(H2O)y. (Gene Ontology, GO_0046835)

Link: http://amigo.geneontology.org/amigo/term/GO_0046835
Set type: biological process
Association: gene-biological process associations from curated gene annotations
Measurement: association by literature curation

Genes (10):
TKFC GNPTG GCK FGGY HK1 HK2 GNPTAB HK3 POMK HKDC1
